Set: vdr
Species: Homo sapiens
Database: Harmonizome dataset GeneRIF Biological Term Annotations
Description: vitamin D (1,25- dihydroxyvitamin D3) receptor. This gene encodes the nuclear hormone receptor for vitamin D3. This receptor also functions as a receptor for the secondary bile acid lithocholic acid. The receptor belongs to the family of trans-acting transcriptional regulatory factors and shows sequence similarity to the steroid and thyroid hormone receptors. Downstream targets of this nuclear hormone receptor are principally involved in mineral metabolism though the receptor regulates a variety of other metabolic pathways, such as those involved in the immune response and cancer. Mutations in this gene are associated with type II vitamin D-resistant rickets. A single nucleotide polymorphism in the initiation codon results in an alternate translation start site three codons downstream. Alternative splicing results in multiple transcript variants encoding different proteins. [provided by RefSeq, Feb 2011] (NCBI Entrez Gene Database, 7421)
Set type: biological term
Association: gene-biological term associations from literature-supported statements describing functions of genes
Measurement: association by literature curation

Genes (132):
ABCB1, ABCC3, ACAN, ALAD, ALOX5, BMP2, BMP7, CALCR, CAMP, CASR, CCND1, CCND3, CD209, CDH1, CDK11B, CDK2, CDKN1A, CDKN1B, CDX2, CNTF, COL1A1, CTLA4, CTNNB1, CYP1A1, CYP24A1,
CYP27B1, CYP2R1, CYP7A1, DDX5, DEFB1, DKK1, DKKL1, DPT, EGFR, ERCC2, ERG, ESR1, ESR2, EZH2, FASLG, FOXP3, GATA1, GC, GHR, HDAC1, HLA-DQB1, HLA-DRB1, HNF4A, HPGD, HR,
HRH1, HTT, IGFBP3, IGFBP5, IL17A, IL1B, IL1R1, IL4, IPO4, IRF5, IRX4, JUN, KCNH1, KDM6B, KL, KLF4, LCT, LEF1, LRP2, MAPK14, MED1, MPO, MTHFR, NADSYN1, NCOA2,
NCOA3, NCOR1, NCOR2, NFKB1, NFYA, NR0B2, NR4A3, NSD1, NUP214, PDGFA, PDIA3, PIK3CA, PIM1, PIP4K2B, PLD1, POU1F1, PPARA, PPARG, PTGS2, PTH, PTHLH, PTPN2, PTX3, RARA, RELA,
REN, RHOA, RPS6KA5, RUNX2, RXRA, SIRT1, SLC11A1, SLC6A6, SNAI1, SNAI2, SOST, SOSTDC1, SPP1, SRD5A1, STAT1, STAT3, TCF3, TCF7L2, TLR1, TLR2, TLR4, TMPRSS2, TNFRSF11B, TP53, TP63,
TP73, TPT1, TRPV6, UCP1, VDR, WNT1, ZNF410
